MP_DECREASED_TRANSITIONAL_STAGE_T2_B_CELL_NUMBER
Mus musculus, MSigDB 2026.2.Mm, Mammalian Phenotype Ontology

reduced number of a type of transitional stage B cell that has the phenotype surface IgM-positive, surface IgD-postive, CD21-positive, CD23-positive, CD62L-negative, and is located in the splenic B follicles

Exact source: MP:0009926

Members (16):
- Akap13 (A kinase anchor protein 13)
- Arid3a (AT-rich interaction domain 3A)
- Arpc1b (actin related protein 2/3 complex, subunit 1B)
- Atp11c (ATPase, class VI, type 11C)
- Bcl3 (B cell leukemia/lymphoma 3)
- Cd22 (CD22 antigen)
- Cog6 (component of oligomeric golgi complex 6)
- Gmds (GDP-mannose 4, 6-dehydratase)
- Hax1 (HCLS1 associated X-1)
- Kdelr1 (KDEL (Lys-Asp-Glu-Leu) endoplasmic reticulum protein retention receptor 1)
- Map3k14 (mitogen-activated protein kinase kinase kinase 14)
- Nfkb2 (nuclear factor of kappa light polypeptide gene enhancer in B cells 2, p49/p100)
- Nfkbia (nuclear factor of kappa light polypeptide gene enhancer in B cells inhibitor, alpha)
- Son (Son DNA binding protein)
- Sppl2a (signal peptide peptidase like 2A)
- Syk (spleen tyrosine kinase)
